response to laminar fluid shear stress (GO:0034616)
Rattus norvegicus, miEAA, GO Annotations indirect mature

microRNAs (3):
- rno-miR-21-5p
- rno-miR-200a-3p
- rno-miR-208b-3p
